# renal cortex

Organism: Mus musculus
Source: TISSUES (Jensen lab), knowledge channel; confidence from 1 to 5
Aspect: BrendaTissueOBO

Cortex of kidney.

Genes annotated directly (1):
- Clcnka (chloride channel, voltage-sensitive Ka): confidence 4, UniProtKB-RC

Identifier: BTO:0001166
Parent terms: part of kidney
